metal resistance: normal (zinc)
Candida albicans SC5314, Candida Genome Database phenotype annotations

Parent terms: is a metal resistance: normal

Genes whose perturbation gives this phenotype (1):
- CRP1 (Crp1p): null, homozygous diploid, classical genetics PMID:10737803; null, homozygous diploid, classical genetics PMID:10940034
